# Adolescent idiopathic scoliosis

Organism: Homo sapiens
Source: Enrichr library DisGeNET
Set type: genes associated with a disease
Resource: https://www.disgenet.org

Genes (23):
- ADGRG6 (adhesion G protein-coupled receptor G6)
- BCL2 (BCL2 apoptosis regulator)
- BNC2 (basonuclin zinc finger protein 2)
- COL1A2 (collagen type I alpha 2 chain)
- ELN (elastin)
- ESR1 (estrogen receptor 1)
- ESR2 (estrogen receptor 2)
- FBN1 (fibrillin 1)
- FBN2 (fibrillin 2)
- GHR (growth hormone receptor)
- IGF1 (insulin like growth factor 1)
- LBX1 (ladybird homeobox 1)
- LBX1-AS1 (LBX1 antisense RNA 1)
- LINC01798 (long independently transcribed non-coding RNA 1798)
- MAGI1 (membrane associated guanylate kinase, WW and PDZ domain containing 1)
- MAPK7 (mitogen-activated protein kinase 7)
- MATN1 (matrilin 1)
- MIR4300 (microRNA 4300)
- MIR4300HG (MIR4300 host gene)
- MTNR1B (melatonin receptor 1B)
- PALM2AKAP2 (PALM2 and AKAP2 fusion)
- TNIK (TRAF2 and NCK interacting kinase)
- VDR (vitamin D receptor)
